microRNA set: GO0007221 positive regulation of transcription of notch receptor target
Species: Homo sapiens
Database: miEAA, miRWalk GO mature

microRNAs (20):
hsa-let-7b-5p, hsa-miR-10b-5p, hsa-miR-124-3p, hsa-miR-129-5p, hsa-miR-144-3p, hsa-miR-155-5p, hsa-miR-181a-5p, hsa-miR-181c-5p, hsa-miR-18a-3p, hsa-miR-18a-5p, hsa-miR-23b-3p, hsa-miR-24-3p, hsa-miR-27b-3p, hsa-miR-30a-5p, hsa-miR-326, hsa-miR-34a-5p, hsa-miR-34b-3p, hsa-miR-34c-5p, hsa-miR-375-3p, hsa-miR-449a
